microRNA set: dodecanoyl-[acyl-carrier-protein] hydrolase activity (GO:0047381)
Species: Homo sapiens
Database: miEAA, GO Annotations indirect mature

microRNAs (39):
hsa-miR-150-5p hsa-miR-5696 hsa-miR-6882-3p hsa-miR-512-3p hsa-miR-520b-3p hsa-miR-520d-3p hsa-miR-6801-3p hsa-miR-498-5p hsa-miR-526b-3p hsa-miR-519d-3p hsa-miR-569 hsa-miR-520e-3p hsa-miR-302c-3p hsa-miR-106a-5p hsa-miR-520c-3p hsa-miR-3682-5p hsa-miR-373-3p hsa-miR-17-5p hsa-miR-106b-5p hsa-miR-4729 hsa-miR-4699-3p hsa-miR-6778-3p hsa-miR-302d-3p hsa-miR-2053 hsa-miR-20a-5p
hsa-miR-6810-3p hsa-miR-6826-3p hsa-miR-520a-3p hsa-miR-3679-3p hsa-miR-186-3p hsa-miR-372-3p hsa-miR-20b-5p hsa-miR-93-5p hsa-miR-520g-3p hsa-miR-520h hsa-miR-302e hsa-miR-302b-3p hsa-miR-331-3p hsa-miR-302a-3p
